GO term: interleukin-5-mediated signaling pathway
Species: Homo sapiens
Database: Gene Ontology annotations
Description: The series of molecular signals initiated by interleukin-5 binding to its receptor on the surface of a cell, and ending with the regulation of a downstream cellular process, e.g. transcription.
Identifier: GO:0038043
Synonyms: IL-5-mediated signaling pathway; interleukin-5-mediated signalling pathway
Parent terms: is a cytokine-mediated signaling pathway
Aspect: biological process
Evidence codes: IBA biological aspect of ancestor; IDA direct assay; IEA electronic annotation; NAS non-traceable author statement

Genes annotated directly (8):
- CSF2RB (colony stimulating factor 2 receptor subunit beta): involved in, IDA PMID:1495999; NAS PMID:7888666; IBA
- IL5 (interleukin 5): involved in, IDA PMID:33099778; IDA PMID:7888666; NAS PMID:7888666; IBA; 1 more
- IL5RA (interleukin 5 receptor subunit alpha): involved in, IDA PMID:22528658; NAS PMID:7888666
- JAK1 (Janus kinase 1): involved in, NAS PMID:7888666
- JAK2 (Janus kinase 2): involved in, IDA PMID:7613138; NAS PMID:7888666
- LYN (LYN proto-oncogene, Src family tyrosine kinase): involved in, IDA (part of eosinophil differentiation) PMID:11823534
- STAT5A (signal transducer and activator of transcription 5A): involved in, IDA (part of eosinophil differentiation) PMID:12393707
- TYK2 (tyrosine kinase 2): involved in, NAS PMID:7888666

Complexes and other annotated entities (2):
- Interleukin-5 receptor-ligand complex: involved in, NAS PMID:7888666
- Interleukin-5 complex: involved in, IDA PMID:7888666
